Organism: Sus scrofa
Source: Gene Ontology annotations
Aspect: molecular function
Evidence codes: IBA biological aspect of ancestor; IEA electronic annotation

Genes annotated directly (3):
- CD248 (CD248 molecule): enables, IBA
- CLEC14A (C-type lectin domain containing 14A): enables, IBA; IEA
- ITGAV (integrin subunit alpha V): enables, IEA

GO term: extracellular matrix protein binding
Binding to a protein that is part of an extracellular matrix.
Identifier: GO:1990430
Parent terms: is a protein binding
